Organism: Homo sapiens
Source: ChEA3 tissue library, innate immunity
Content: genes co-expressed with the factor in samples of this tissue

Co-expressed genes (300):
SLC6A15 HNRNPH3 KIDINS220 ELOVL4 ARHGAP12 EIF3A RBM24 KCTD8 CUL3 ARMH4 JMY WDR19 RAI2 ESF1 CAMSAP3 MATCAP2 RSRC2 EPHA4 LMTK2 ZDBF2 ATF7IP FUBP3 CEP162 SLC8A2 TNRC6C
FAM168B EIF4A2 MEX3B CFAP53 ALS2 NUCLEOLIN AFF4 BPTF WDR47 DNAH10 PCDHAC1 YTHDC1 EDA2R CCDC181 TRA2A PCDHA12 AC019097.7 SH3BGRL2 USP31 PUM1 ELAVL3 CFAP210 EFNA3 NPY1R SPPL3
ZNF300 RABGAP1 POLR2A KRTAP5-2 PPP1R3F KMT5B HNRNPH1 PREPL CYP2U1 TINCR RRN3 UBFD1 AASS FGF2 HSPA12A DNAJC6 FXR1 SCN8A METAP2 CC2D2A EFNA2 ZRANB1 KIAA0753 RCBTB1 SERINC1
KAT6A PCDH19 MEX3C HMGB1P20 KLHL24 TMEM151B RSF1 CDR1 DMPK TCEAL7 TNKS ZIM2 FUBP1 TACR3 AXIN2 KRTAP5-1 SMC3 MAP7D2 KDM5B NAALAD2 UNC119B RSPH4A TP53INP1 INTS2 ZNF644
GKAP1 SPART SOCS5 PPIG CFAP20 PCDHA11 HRK ZMYND11 ZMYM2 ADGRV1 NUTM2F IRS1 KCNT2 FBXO3 IRX5 CADM2 SOCS7 ZNF721 CDKL2 PARD6G NPTX2 CRY1 ARL5AP3 YBX1P2 EN2
LRP6 SCAND3 LRCH2 HSPA4 LVRN CANX DYNLL2 ARHGAP39 PNN CFAP43 MLF1 OGA RAB22A FAM184A DNAJA1 PPIL4 APPBP2 YAP1 YWHAE WLS YES1 GNL1 TRPC4 FOXJ1 PLK2
JAM3 YTHDF1 TOX3 ZNRF3 PCDH17 CAVIN4 ZNF711 ARMCX2 MIB1 PRRT1 HS6ST2 DTX3 PPFIA3 LSM14A TTC36 VWA3A YLPM1 UBE3A ANKRD31 PARD3 CRKL MAGI2 TP53BP1 GREB1L IFT54
TRIM75 PCDHA7 LIPG ARID4B STAG1 NPM1 WASF1 LCA5 DTNA KCNJ4 KMT2A RP11-104H15.12 GRID1 MAPK8IP2 TRPC1 PRKAA2 CDK5R1 UBXN7 IL17D OTUD3 RRAGB MRPS31P2 CDC42BPA GOLGA6A SAMD8
ILDR2 DYRK1A NEK11 MIER3 BEND3P3 GRB14 NKAPD1 FREM2 RIPPLY2 TARDBP RIMKLB TRIM37 FNIP1 MAL2 TVP23C-CDRT4 HSF2 RP11-35N6.6 UBR5 USP47 RSPO2 RPRD1A GPRASP2 PAFAH1B1 AC006486.9 FAT4
CAND2 ADAMTS20 LUC7L2 HSP90AB2P FAXC KDM3B RRAS2 RNASEH1P1 FNDC7 ENTPD3 EPHA5 DDX6 NSD3 UBE2O PHF24 MEX3D PCDHA6 CHD2 SEC63 TMEM200C TCEAL9 SH3GL3 FBXO11 HOOK1 ACOT12
UNCX TEAD1 FSTL5 MRFAP1L1 CNOT6 ZNF536 ZMAT3 PRKCI RIMS4 RNMT TNFRSF10D NR3C2 KLHDC9 CMTM4 EPHB3 WASHC2A SREK1 RP11-618P17.4 PEG3 MYO5B SMAD5 TSPYL4 SNAP91 GPR176 RP11-2C24.5
APC RUNDC3A NOL4 TNRC6A RANP4 TJP1 SETBP1 SFPQ SCRN1 NBEA ODAD4 FRMD3 ATRNL1 ZNF532 PCDH7 RUFY3 PTBP2 MKRN3 PPP4R3A DZIP1 FAM171B PTP4A2P1 GLI3 PAX3 GUCY1A2

Transcription factor: ZNF322 (zinc finger protein 322)
